negative regulation of activation-induced cell death of T cells
Macaca mulatta, Gene Ontology annotations

Any process that stops, prevents, or reduces the frequency, rate or extent of activation-induced cell death of T cells.

Identifier: GO:0070236
Synonyms: down regulation of activation-induced cell death of T cells; down-regulation of activation-induced cell death of T cells; downregulation of activation-induced cell death of T cells; negative regulation of activation-induced cell death of T lymphocytes; negative regulation of activation-induced cell death of T-cells; negative regulation of activation-induced cell death of T-lymphocytes
Parent terms: is a negative regulation of immune system process; is a negative regulation of T cell apoptotic process; is a regulation of activation-induced cell death of T cells
Regulates: negatively regulates activation-induced cell death of T cells
Aspect: biological process
Evidence codes: IBA biological aspect of ancestor; IEA electronic annotation; ISS sequence or structural similarity

Genes annotated directly (2):
- FADD (Fas associated via death domain): involved in, IEA; ISS
- TSC22D3 (TSC22 domain family member 3): involved in, IBA
